post-translational protein targeting to membrane, translocation
Bos taurus, Gene Ontology annotations

The process in which a protein translocates through the ER membrane posttranslationally.

Identifier: GO:0031204
Synonyms: posttranslational protein membrane targeting, translocation; posttranslational protein targeting to membrane, translocation; protein translocation during posttranslational protein targeting to membrane
Parent terms: is a intracellular protein transmembrane transport; part of post-translational protein targeting to endoplasmic reticulum membrane
Aspect: biological process
Evidence codes: IBA biological aspect of ancestor; IEA electronic annotation; ISS sequence or structural similarity

Genes annotated directly (6):
- SEC61A2 (SEC61 translocon subunit alpha 2): involved in, IBA
- SEC61A1 (SEC61 translocon subunit alpha 1): involved in, ISS; IBA
- SEC62 (SEC62 homolog, preprotein translocation factor): involved in, IBA; IEA
- SEC61G (SEC61 translocon subunit gamma): involved in, IBA
- SEC63 (SEC63 homolog, protein translocation regulator): involved in, IEA
- HSPA5 (heat shock protein family A (Hsp70) member 5): involved in, ISS; IEA
